GO term: L-allo-threonine aldolase activity
Species: Mus musculus
Database: Gene Ontology annotations
Description: Catalysis of the reaction: L-allo-threonine = glycine + acetaldehyde.
Identifier: GO:0008732
Synonyms: L-allo-threonine acetaldehyde-lyase activity
Parent terms: is a threonine aldolase activity
Aspect: molecular function
Evidence codes: IEA electronic annotation; ISO sequence orthology; ISS sequence or structural similarity

Genes annotated directly (2):
- Shmt1 (serine hydroxymethyltransferase 1 (soluble)): enables, ISS; ISO; IEA
- Shmt2 (serine hydroxymethyltransferase 2 (mitochondrial)): enables, ISO; IEA
